microRNA set: negative regulation of myeloid progenitor cell differentiation (GO:1905454)
Species: Homo sapiens
Database: miEAA, GO Annotations indirect mature

microRNAs (20):
- hsa-miR-211-5p
- hsa-miR-4799-3p
- hsa-miR-5088-3p
- hsa-miR-4642
- hsa-miR-204-5p
- hsa-miR-642b-5p
- hsa-miR-5006-3p
- hsa-miR-3126-3p
- hsa-miR-5588-5p
- hsa-miR-6868-5p
- hsa-let-7b-5p
- hsa-miR-6734-3p
- hsa-miR-3128
- hsa-miR-124-3p
- hsa-miR-6752-3p
- hsa-miR-4755-5p
- hsa-miR-623
- hsa-miR-670-5p
- hsa-miR-10b-5p
- hsa-miR-4720-5p
